Organism: Rattus norvegicus
Source: miEAA, miRWalk Pathways mature

microRNAs (8):
- rno-let-7d-5p
- rno-miR-122-5p
- rno-miR-126a-3p
- rno-miR-126a-5p
- rno-miR-23a-3p
- rno-miR-290
- rno-miR-338-3p
- rno-miR-7a-5p

microRNA set: rno01100 Metabolic pathways
